Gene set: Normal Cell Kidney Human
Species: Homo sapiens
Database: Enrichr library CellMarker 2024
Set type: marker genes of a cell type
Resource: http://bio-bigdata.hrbmu.edu.cn/CellMarker/

Genes (10):
CDKN2B COL4A1 COL4A2 FLCN LAMA5 LAMB1 LAMB2 LAMC1 RNF2 VHL
